Gene set: embryonic digestive tract development (GO:0048566)
Species: Caenorhabditis elegans
Database: WormEnrichr library GO Biological Process GeneRIF Predicted zscore
Set type: genes predicted for the term from their co-expression with genes already linked to it

Genes (200):
bet-2, npp-10, let-92, brf-1, mtm-3, K10C3.4, set-16, cfim-2, puf-6, K09E3.7, F26G5.1, mbk-2, glp-1, chd-7, smc-4, crml-1, gon-4, tam-1, tlk-1, mcm-7, ama-1, mrck-1, hmp-2, picc-1, hda-1,
usip-1, ubq-1, pqn-59, dnj-5, meg-3, cdh-4, fbxc-51, meg-2, snrp-200, noca-1, chdp-1, Y24F12A.1, let-418, dpy-28, trcs-2, Y67H2A.10, gld-3, mep-1, cam-1, lag-1, pqn-65, ulp-2, meg-1, ccr-4, pis-1,
spat-3, swsn-4, apr-1, aph-1, pbrm-1, prp-8, C50B6.3, phf-10, swsn-7, emb-5, citk-2, spn-4, mcd-1, ced-9, attf-2, ttc-17, sumv-1, tbp-1, W05H9.4, mes-4, lin-36, src-1, ergo-1, F23D12.2, asd-1,
alg-2, tol-1, hmp-1, rgr-1, unc-71, mcm-3, orc-1, trpp-9, let-526, mig-38, hsr-9, sdc-1, ppm-1.D, icp-1, ifet-1, ten-1, cdc-14, mes-1, C41D11.3, csb-1, cnt-2, rme-6, mcm-2, coh-1, C50F2.2,
unc-40, lex-1, zif-1, gei-4, smk-1, dsh-2, gon-14, ced-4, mel-11, T09B9.1, par-3, efn-4, Y48G1C.8, lat-1, crb-1, maco-1, ebax-1, C49F5.6, tmem-131, npp-3, wnk-1, cbp-1, kin-4, F31A3.5, sftb-1,
jmjd-2, igcm-3, unc-84, rif-1.1, dpy-22, nhr-20, T26C12.3, mab-20, hcp-6, cyk-4, pqe-1, pqn-20, mex-6, bltp-2, pos-1, pat-3, daf-18, tim-1, F46H5.4, gex-2, C02F12.8, cdc-25.2, panl-3, capg-1, npp-8,
F12F6.1, cht-1, pole-1, mrg-1, chd-3, patr-1, W05H9.2, cip-2A, pig-1, amx-1, cdl-1, let-711, C06B8.7, lin-13, plk-1, baz-2, xpo-1, sin-3, R09F10.3, pqn-87, top-2, num-1, csk-1, tba-1, tres-1,
citk-1, nasp-2, inx-3, lsd-1, ani-1, ing-3, mig-5, sup-17, isw-1, ubr-5, dcap-2, Y77E11A.7, zen-4, sax-3, srgp-1, egl-27, daf-1, ssl-1, rbr-2, pkn-1, sur-2, vab-1, hrpr-1, smc-3, rig-4
